Gene list: gsk-3
Species: Caenorhabditis elegans
Database: WormEnrichr library Gene Interaction Hubs BioGRID 2018
Set type: interaction partners of the named gene

Genes (11):
- bar-1 (Beta-catenin/armadillo-related protein 1)
- daf-2 (Insulin-like receptor subunit beta;Protein kinase domain-containing protein;receptor protein-tyrosine kinase)
- egl-15 (Myoblast growth factor receptor egl-15;receptor protein-tyrosine kinase)
- eor-1 (C2H2-type domain-containing protein;Zinc finger protein)
- glp-1 (glp-1/Notch intracellular domain)
- let-60 (Ras protein let-60)
- let-756 (Protein let-756)
- sel-12 (Presenilin sel-12)
- sem-5 (Sex muscle abnormal protein 5)
- sma-6 (Serine/threonine-protein kinase receptor sma-6)
- sos-1 (Son of sevenless homolog)
